Organism: Xenopus laevis
Source: Alliance of Genome Resources disease annotations
Evidence codes: IEA electronic annotation

Associated genes (2):
- map3k14.S (mitogen-activated protein kinase kinase kinase 14 S homeolog): implicated via orthology, IEA based on MAP3K14 (Hsa)
- map3k14.L (mitogen-activated protein kinase kinase kinase 14 L homeolog): implicated via orthology, IEA based on MAP3K14 (Hsa)

Disease: immunodeficiency 112
A T cell, B cell, and NK cell deficiency that is characterized by variable manifestations beginning in early childhood and that has material basis in homozygous mutation in the MAP3K14 gene on chromosome 17q21.
Identifier: DOID:0061079
Synonyms: IMD112
Parent terms: is a autosomal recessive disease; is a T cell, B cell, and NK cell deficiency
